Organism: Mus musculus
Source: Gene Ontology annotations
Aspect: biological process
Evidence codes: IBA biological aspect of ancestor; IEA electronic annotation; IMP mutant phenotype; ISO sequence orthology; ISS sequence or structural similarity

Genes annotated directly (4):
- Snx5 (sorting nexin 5): involved in, IEA; ISS; IBA; ISO
- Ppt1 (palmitoyl-protein thioesterase 1): acts upstream of or within, ISO
- Ehd4 (EH-domain containing 4): involved in, ISO; IEA
- Dab2 (disabled 2, mitogen-responsive phosphoprotein): acts upstream of or within, IMP (occurs in endodermal cell; occurs in extraembryonic visceral endoderm) PMID:16263760

Further genes annotated to more specific terms (8):
Carmil1 Dnm2 Dock2 Kcnn4 Mapkapk2 Mapkapk3 Pycard Snx33

GO term: pinocytosis
An endocytosis process that results in the uptake of liquid material by cells from their external environment; literally 'cell drinking'. Liquid is enclosed in vesicles, called pinosomes, formed by invagination of the plasma membrane.
Identifier: GO:0006907
Synonyms: fluid-phase endocytosis
Parent terms: is a endocytosis
Child terms with annotated genes: macropinocytosis (8)
